# positive regulation of endoplasmic reticulum tubular network organization

Organism: Macaca mulatta
Source: Gene Ontology annotations
Aspect: biological process
Evidence codes: IEA electronic annotation

Any process that activates or increases the frequency, rate or extent of endoplasmic reticulum tubular network organization.

Genes annotated directly (3):
- LNPK (lunapark, ER junction formation factor): involved in, IEA
- RAB3GAP1 (RAB3 GTPase activating protein catalytic subunit 1): involved in, IEA
- RAB3GAP2 (RAB3 GTPase activating non-catalytic protein subunit 2): involved in, IEA

Identifier: GO:1903373
Synonyms: positive regulation of endoplasmic reticulum tubular network organisation; positive regulation of ER tubular network organisation; positive regulation of ER tubular network organization; up regulation of endoplasmic reticulum tubular network organisation; up regulation of endoplasmic reticulum tubular network organization; up regulation of ER tubular network organisation
Parent terms: is a positive regulation of organelle organization; is a regulation of endoplasmic reticulum tubular network organization
Regulates: positively regulates endoplasmic reticulum tubular network organization
